Organism: Homo sapiens
Source: miEAA, GO Annotations indirect mature

microRNAs (941):
hsa-miR-183-3p, hsa-miR-196a-3p, hsa-miR-410-3p, hsa-miR-4662b, hsa-miR-6893-5p, hsa-miR-103a-3p, hsa-let-7b-5p, hsa-miR-1294, hsa-miR-4510, hsa-miR-4743-5p, hsa-miR-15a-5p, hsa-miR-20b-3p, hsa-miR-4784, hsa-miR-6831-5p, hsa-miR-3148, hsa-miR-32-5p, hsa-miR-142-3p, hsa-miR-6720-5p, hsa-miR-3612, hsa-miR-758-3p, hsa-miR-4718, hsa-miR-101-3p, hsa-miR-5010-3p, hsa-miR-873-3p, hsa-miR-302f,
hsa-miR-652-5p, hsa-miR-4500, hsa-miR-4701-5p, hsa-miR-4699-3p, hsa-miR-625-5p, hsa-miR-548c-5p, hsa-miR-548h-5p, hsa-miR-548ak, hsa-miR-3646, hsa-miR-6814-5p, hsa-miR-6734-3p, hsa-miR-6837-5p, hsa-miR-202-3p, hsa-miR-6085, hsa-miR-520g-3p, hsa-let-7d-5p, hsa-miR-302a-5p, hsa-miR-7-5p, hsa-miR-4259, hsa-miR-4795-3p, hsa-miR-935, hsa-miR-7113-3p, hsa-miR-6833-3p, hsa-miR-4477a, hsa-miR-5007-3p,
hsa-miR-4666a-3p, hsa-miR-3188, hsa-miR-550b-2-5p, hsa-miR-6801-5p, hsa-miR-2861, hsa-miR-548l, hsa-miR-455-5p, hsa-let-7e-5p, hsa-miR-6825-5p, hsa-miR-224-5p, hsa-miR-548as-3p, hsa-miR-4293, hsa-miR-650, hsa-miR-6822-3p, hsa-miR-5193, hsa-miR-26a-5p, hsa-miR-5571-5p, hsa-miR-640, hsa-miR-5693, hsa-miR-4448, hsa-miR-2467-5p, hsa-miR-149-3p, hsa-miR-6858-5p, hsa-miR-4490, hsa-miR-548b-5p,
hsa-miR-4265, hsa-miR-6870-5p, hsa-miR-6845-3p, hsa-miR-3685, hsa-miR-4722-3p, hsa-miR-658, hsa-miR-146a-3p, hsa-miR-6501-3p, hsa-miR-548ap-3p, hsa-miR-204-5p, hsa-miR-5189-5p, hsa-miR-1185-2-3p, hsa-miR-6847-5p, hsa-miR-3150b-3p, hsa-miR-5680, hsa-miR-1260b, hsa-miR-4263, hsa-miR-92a-3p, hsa-miR-372-3p, hsa-miR-6741-3p, hsa-miR-3153, hsa-miR-4279, hsa-miR-7515, hsa-miR-200c-3p, hsa-miR-15b-5p,
hsa-miR-6764-3p, hsa-miR-3178, hsa-miR-4649-3p, hsa-miR-4268, hsa-miR-192-3p, hsa-miR-4749-5p, hsa-miR-302a-3p, hsa-miR-374b-5p, hsa-miR-873-5p, hsa-miR-4778-3p, hsa-miR-4469, hsa-miR-604, hsa-miR-548i, hsa-miR-3135a, hsa-miR-4741, hsa-miR-548ae-5p, hsa-miR-1245b-5p, hsa-miR-6791-5p, hsa-miR-4433b-5p, hsa-miR-219a-1-3p, hsa-miR-33a-3p, hsa-miR-4287, hsa-miR-6776-3p, hsa-miR-764, hsa-miR-106b-3p,
hsa-miR-7847-3p, hsa-miR-3125, hsa-miR-3606-3p, hsa-miR-141-5p, hsa-miR-4538, hsa-miR-1236-3p, hsa-miR-452-5p, hsa-miR-302c-3p, hsa-miR-660-3p, hsa-let-7c-5p, hsa-miR-3680-3p, hsa-miR-4768-3p, hsa-miR-18a-3p, hsa-let-7f-2-3p, hsa-miR-195-5p, hsa-miR-4282, hsa-miR-7843-5p, hsa-miR-146b-5p, hsa-miR-3147, hsa-miR-6762-3p, hsa-miR-6835-3p, hsa-miR-19b-3p, hsa-miR-1-3p, hsa-miR-548k, hsa-miR-4700-3p,
hsa-miR-4650-5p, hsa-miR-6867-5p, hsa-miR-323a-3p, hsa-miR-1291, hsa-miR-373-3p, hsa-miR-654-5p, hsa-miR-4725-3p, hsa-miR-513c-3p, hsa-miR-1279, hsa-miR-3187-3p, hsa-miR-4728-5p, hsa-miR-4426, hsa-miR-369-3p, hsa-miR-936, hsa-miR-4710, hsa-miR-8063, hsa-miR-4641, hsa-miR-6868-5p, hsa-let-7g-5p, hsa-miR-1251-3p, hsa-miR-3134, hsa-miR-6742-3p, hsa-miR-1184, hsa-miR-3127-3p, hsa-miR-4530,
hsa-miR-3714, hsa-miR-1270, hsa-miR-454-3p, hsa-miR-519e-5p, hsa-miR-2682-5p, hsa-miR-6828-5p, hsa-miR-6134, hsa-miR-6849-3p, hsa-miR-887-5p, hsa-miR-124-3p, hsa-miR-6727-3p, hsa-miR-4646-3p, hsa-miR-6829-3p, hsa-miR-561-5p, hsa-miR-6715b-5p, hsa-miR-505-3p, hsa-miR-4672, hsa-miR-5589-5p, hsa-miR-301b-3p, hsa-miR-4252, hsa-miR-1199-3p, hsa-miR-874-5p, hsa-miR-548e-3p, hsa-miR-6799-5p, hsa-miR-888-5p,
hsa-miR-302e, hsa-miR-6879-5p, hsa-miR-4433b-3p, hsa-miR-6872-3p, hsa-miR-3666, hsa-miR-5590-3p, hsa-miR-606, hsa-miR-181b-2-3p, hsa-miR-4685-3p, hsa-miR-627-3p, hsa-miR-1302, hsa-miR-6790-3p, hsa-miR-548av-5p, hsa-miR-4511, hsa-miR-3156-5p, hsa-let-7b-3p, hsa-miR-3117-3p, hsa-miR-130a-3p, hsa-miR-500a-5p, hsa-miR-6829-5p, hsa-miR-497-3p, hsa-miR-6795-5p, hsa-miR-4689, hsa-miR-519a-3p, hsa-miR-4731-5p,
hsa-miR-296-5p, hsa-miR-372-5p, hsa-miR-599, hsa-miR-1324, hsa-miR-559, hsa-miR-196b-5p, hsa-miR-30c-1-3p, hsa-miR-612, hsa-miR-6512-3p, hsa-miR-6797-3p, hsa-miR-6767-3p, hsa-miR-183-5p, hsa-miR-564, hsa-miR-4316, hsa-miR-511-3p, hsa-miR-3911, hsa-miR-6511a-5p, hsa-miR-1292-3p, hsa-miR-4659b-3p, hsa-miR-7156-3p, hsa-miR-552-5p, hsa-miR-455-3p, hsa-miR-4683, hsa-miR-1207-5p, hsa-miR-548am-5p,
hsa-miR-4667-3p, hsa-miR-3922-3p, hsa-miR-605-5p, hsa-miR-3665, hsa-miR-506-5p, hsa-miR-3175, hsa-miR-613, hsa-miR-663a, hsa-miR-4647, hsa-miR-411-5p, hsa-miR-515-5p, hsa-miR-335-5p, hsa-miR-92b-3p, hsa-miR-363-3p, hsa-miR-329-3p, hsa-miR-450a-1-3p, hsa-miR-377-5p, hsa-miR-633, hsa-miR-4313, hsa-miR-6807-5p, hsa-miR-5586-5p, hsa-miR-548t-3p, hsa-miR-7114-5p, hsa-miR-4634, hsa-miR-10b-5p,
hsa-miR-147a, hsa-miR-4302, hsa-miR-1470, hsa-miR-4668-5p, hsa-miR-4498, hsa-miR-519c-3p, hsa-miR-125b-5p, hsa-miR-6731-5p, hsa-miR-4697-5p, hsa-miR-6086, hsa-miR-548a-5p, hsa-miR-4420, hsa-miR-124-5p, hsa-miR-4478, hsa-miR-7150, hsa-miR-5001-5p, hsa-miR-3934-5p, hsa-miR-6731-3p, hsa-miR-4296, hsa-miR-6851-5p, hsa-miR-4509, hsa-miR-590-3p, hsa-miR-29a-5p, hsa-miR-1537-5p, hsa-miR-6774-5p,
hsa-miR-507, hsa-miR-4691-5p, hsa-miR-939-3p, hsa-miR-4435, hsa-miR-31-5p, hsa-miR-3121-3p, hsa-miR-488-3p, hsa-miR-423-5p, hsa-miR-7849-3p, hsa-miR-328-5p, hsa-miR-5695, hsa-miR-30b-3p, hsa-miR-4714-3p, hsa-miR-6786-5p, hsa-miR-4659a-3p, hsa-miR-6732-3p, hsa-miR-342-3p, hsa-miR-211-5p, hsa-miR-190a-3p, hsa-miR-4777-3p, hsa-miR-4717-5p, hsa-miR-7-1-3p, hsa-miR-373-5p, hsa-miR-4756-3p, hsa-miR-6780b-5p,
hsa-miR-760, hsa-miR-18b-3p, hsa-miR-557, hsa-miR-3161, hsa-miR-24-3p, hsa-miR-3124-3p, hsa-miR-3678-3p, hsa-let-7c-3p, hsa-miR-548n, hsa-miR-15a-3p, hsa-miR-30d-3p, hsa-miR-6775-3p, hsa-miR-331-3p, hsa-miR-182-5p, hsa-miR-4488, hsa-miR-548t-5p, hsa-miR-4534, hsa-miR-6852-5p, hsa-miR-4505, hsa-miR-6819-3p, hsa-miR-27b-5p, hsa-let-7a-5p, hsa-miR-221-5p, hsa-miR-4744, hsa-miR-885-3p,
hsa-miR-548ay-3p, hsa-miR-4267, hsa-miR-5194, hsa-miR-130b-5p, hsa-miR-4715-5p, hsa-miR-548ay-5p, hsa-miR-188-3p, hsa-miR-6871-3p, hsa-miR-7977, hsa-miR-4524a-3p, hsa-miR-6515-3p, hsa-miR-381-3p, hsa-miR-6736-3p, hsa-miR-3689c, hsa-miR-27a-3p, hsa-miR-5006-5p, hsa-miR-5699-5p, hsa-miR-4306, hsa-miR-4999-5p, hsa-miR-527, hsa-miR-6755-3p, hsa-miR-6878-5p, hsa-miR-29b-3p, hsa-miR-548an, hsa-miR-651-3p,
hsa-miR-6124, hsa-miR-133a-3p, hsa-miR-486-3p, hsa-miR-6791-3p, hsa-miR-4691-3p, hsa-miR-4747-3p, hsa-miR-4438, hsa-miR-4719, hsa-miR-381-5p, hsa-miR-23b-3p, hsa-miR-1224-3p, hsa-miR-1237-3p, hsa-miR-3672, hsa-miR-4676-3p, hsa-miR-340-5p, hsa-miR-520a-3p, hsa-miR-3166, hsa-miR-6780a-5p, hsa-miR-148a-3p, hsa-miR-1910-3p, hsa-miR-550a-5p, hsa-miR-5089-5p, hsa-miR-548ar-3p, hsa-miR-3202, hsa-miR-1227-3p,
hsa-miR-1825, hsa-miR-30a-5p, hsa-miR-548y, hsa-miR-3915, hsa-miR-548as-5p, hsa-miR-4537, hsa-miR-1185-1-3p, hsa-miR-2114-3p, hsa-miR-6880-5p, hsa-miR-4660, hsa-miR-6785-5p, hsa-miR-7155-3p, hsa-miR-6873-5p, hsa-miR-6856-5p, hsa-miR-6744-5p, hsa-miR-6894-5p, hsa-miR-27b-3p, hsa-miR-375-3p, hsa-miR-1224-5p, hsa-miR-5699-3p, hsa-miR-3192-5p, hsa-miR-3136-3p, hsa-miR-181a-2-3p, hsa-miR-3151-3p, hsa-miR-3065-3p,
hsa-miR-6864-3p, hsa-miR-143-5p, hsa-miR-3925-5p, hsa-miR-6733-5p, hsa-miR-6783-5p, hsa-miR-4482-3p, hsa-miR-3180, hsa-miR-6504-3p, hsa-miR-106a-5p, hsa-miR-134-3p, hsa-miR-4797-5p, hsa-miR-142-5p, hsa-miR-5689, hsa-miR-579-3p, hsa-miR-5702, hsa-miR-7106-3p, hsa-miR-2114-5p, hsa-miR-4305, hsa-miR-6821-3p, hsa-miR-3156-3p, hsa-miR-96-5p, hsa-miR-6513-5p, hsa-miR-5197-5p, hsa-miR-6506-5p, hsa-miR-3927-3p,
hsa-miR-6720-3p, hsa-miR-155-5p, hsa-miR-2277-5p, hsa-miR-624-3p, hsa-miR-1273h-3p, hsa-miR-3133, hsa-miR-6895-3p, hsa-miR-3620-5p, hsa-miR-433-5p, hsa-miR-7151-3p, hsa-miR-8082, hsa-miR-5586-3p, hsa-miR-30e-3p, hsa-miR-676-3p, hsa-miR-196a-5p, hsa-miR-3689a-3p, hsa-miR-593-3p, hsa-miR-6129, hsa-miR-548j-5p, hsa-miR-548bb-5p, hsa-miR-4479, hsa-miR-603, hsa-miR-6873-3p, hsa-miR-409-3p, hsa-miR-20b-5p,
hsa-miR-150-5p, hsa-miR-4684-5p, hsa-miR-451b, hsa-miR-25-3p, hsa-miR-5690, hsa-miR-1-5p, hsa-miR-4668-3p, hsa-miR-149-5p, hsa-miR-576-5p, hsa-miR-8068, hsa-miR-1305, hsa-miR-623, hsa-miR-6127, hsa-miR-6808-5p, hsa-miR-4430, hsa-miR-1265, hsa-miR-193b-3p, hsa-let-7f-5p, hsa-miR-378a-5p, hsa-miR-4736, hsa-miR-6758-5p, hsa-miR-6729-5p, hsa-miR-4276, hsa-miR-588, hsa-miR-548m,
hsa-miR-4743-3p, hsa-miR-7845-5p, hsa-miR-2355-3p, hsa-miR-4489, hsa-miR-423-3p, hsa-miR-4723-5p, hsa-miR-93-5p, hsa-miR-185-5p, hsa-miR-6840-3p, hsa-miR-222-3p, hsa-miR-132-5p, hsa-miR-4656, hsa-miR-6787-3p, hsa-miR-7160-5p, hsa-miR-1226-3p, hsa-miR-548aa, hsa-miR-31-3p, hsa-miR-506-3p, hsa-miR-6824-3p, hsa-miR-3122, hsa-miR-4793-3p, hsa-miR-4722-5p, hsa-miR-8073, hsa-miR-6779-5p, hsa-miR-629-3p,
hsa-miR-5047, hsa-miR-541-3p, hsa-miR-6887-3p, hsa-miR-485-5p, hsa-miR-513a-3p, hsa-miR-3176, hsa-miR-1203, hsa-miR-940, hsa-miR-218-5p, hsa-miR-374a-5p, hsa-miR-2467-3p, hsa-miR-6787-5p, hsa-miR-765, hsa-miR-4433a-5p, hsa-miR-4763-3p, hsa-miR-33b-3p, hsa-miR-4662a-3p, hsa-miR-130b-3p, hsa-miR-767-5p, hsa-miR-4695-5p, hsa-miR-937-5p, hsa-miR-1301-3p, hsa-miR-6083, hsa-miR-8054, hsa-miR-519d-3p,
hsa-miR-6884-5p, hsa-miR-570-3p, hsa-miR-302b-3p, hsa-miR-4329, hsa-miR-4666b, hsa-miR-4766-5p, hsa-miR-1247-3p, hsa-miR-5704, hsa-miR-1277-5p, hsa-miR-6715a-3p, hsa-miR-8485, hsa-miR-3142, hsa-miR-181b-3p, hsa-miR-100-5p, hsa-miR-1255b-5p, hsa-miR-548w, hsa-miR-152-3p, hsa-miR-5588-3p, hsa-miR-26b-5p, hsa-miR-4322, hsa-miR-4774-5p, hsa-miR-661, hsa-miR-3184-5p, hsa-miR-548o-5p, hsa-miR-6076,
hsa-miR-4325, hsa-miR-4773, hsa-miR-8057, hsa-miR-7111-5p, hsa-miR-18a-5p, hsa-miR-3194-5p, hsa-miR-6773-5p, hsa-miR-4706, hsa-miR-140-3p, hsa-miR-371b-5p, hsa-miR-6780b-3p, hsa-miR-129-5p, hsa-miR-514b-5p, hsa-miR-3664-3p, hsa-miR-3064-5p, hsa-let-7f-1-3p, hsa-miR-877-3p, hsa-miR-6756-3p, hsa-miR-922, hsa-miR-634, hsa-miR-6781-3p, hsa-miR-6830-5p, hsa-miR-2682-3p, hsa-miR-4467, hsa-miR-6077,
hsa-miR-548az-3p, hsa-miR-4753-3p, hsa-miR-644a, hsa-miR-5584-5p, hsa-miR-4272, hsa-miR-1197, hsa-miR-6722-3p, hsa-miR-519d-5p, hsa-miR-146b-3p, hsa-miR-4640-3p, hsa-miR-512-3p, hsa-miR-199a-5p, hsa-miR-6892-3p, hsa-miR-5582-3p, hsa-miR-98-5p, hsa-miR-3944-5p, hsa-miR-510-5p, hsa-miR-6883-3p, hsa-miR-4747-5p, hsa-miR-593-5p, hsa-miR-6876-5p, hsa-miR-520f-3p, hsa-miR-16-5p, hsa-miR-3922-5p, hsa-miR-556-5p,
hsa-miR-197-3p, hsa-miR-126-5p, hsa-miR-4465, hsa-miR-378a-3p, hsa-miR-320a-3p, hsa-miR-4307, hsa-miR-3689d, hsa-miR-6816-5p, hsa-let-7a-3p, hsa-miR-647, hsa-miR-221-3p, hsa-miR-26a-1-3p, hsa-miR-3622b-5p, hsa-miR-144-3p, hsa-miR-34b-3p, hsa-miR-6813-5p, hsa-miR-203b-3p, hsa-miR-4292, hsa-miR-944, hsa-miR-203a-3p, hsa-miR-6780a-3p, hsa-miR-4423-3p, hsa-miR-6768-5p, hsa-miR-571, hsa-miR-2276-5p,
hsa-miR-367-3p, hsa-miR-4295, hsa-miR-4255, hsa-miR-186-5p, hsa-miR-519e-3p, hsa-miR-20a-5p, hsa-miR-383-3p, hsa-miR-2277-3p, hsa-miR-4458, hsa-miR-4713-5p, hsa-miR-23b-5p, hsa-miR-5580-3p, hsa-miR-3960, hsa-miR-3671, hsa-miR-3652, hsa-miR-421, hsa-miR-6809-3p, hsa-miR-34b-5p, hsa-miR-371a-5p, hsa-miR-618, hsa-miR-548au-5p, hsa-miR-302b-5p, hsa-miR-4328, hsa-miR-652-3p, hsa-miR-548a-3p,
hsa-miR-6768-3p, hsa-miR-762, hsa-miR-526b-3p, hsa-miR-300, hsa-miR-4632-5p, hsa-miR-3180-3p, hsa-miR-520e-3p, hsa-miR-3929, hsa-miR-6851-3p, hsa-miR-5582-5p, hsa-miR-3613-3p, hsa-miR-223-3p, hsa-miR-6817-3p, hsa-miR-3913-5p, hsa-miR-6764-5p, hsa-miR-17-5p, hsa-miR-302c-5p, hsa-miR-6885-5p, hsa-miR-4452, hsa-miR-1827, hsa-miR-449c-5p, hsa-miR-2113, hsa-miR-520a-5p, hsa-miR-3196, hsa-miR-5787,
hsa-miR-4474-5p, hsa-miR-205-5p, hsa-miR-6883-5p, hsa-miR-4298, hsa-miR-6877-3p, hsa-miR-125a-3p, hsa-miR-32-3p, hsa-miR-6866-5p, hsa-miR-494-3p, hsa-miR-200a-5p, hsa-miR-1208, hsa-miR-4269, hsa-miR-892c-5p, hsa-miR-200b-5p, hsa-miR-6818-5p, hsa-miR-548az-5p, hsa-miR-505-5p, hsa-miR-7976, hsa-miR-4699-5p, hsa-miR-4453, hsa-miR-379-5p, hsa-miR-615-3p, hsa-miR-6823-3p, hsa-miR-6867-3p, hsa-miR-98-3p,
hsa-miR-21-5p, hsa-miR-6734-5p, hsa-miR-664b-3p, hsa-miR-6075, hsa-miR-6746-5p, hsa-miR-4475, hsa-miR-548d-5p, hsa-miR-620, hsa-miR-384, hsa-miR-5692c, hsa-miR-4436b-3p, hsa-miR-562, hsa-miR-4688, hsa-miR-548c-3p, hsa-miR-4697-3p, hsa-miR-4799-5p, hsa-miR-4790-3p, hsa-miR-759, hsa-miR-5006-3p, hsa-miR-4716-3p, hsa-miR-4652-3p, hsa-miR-4793-5p, hsa-miR-6739-5p, hsa-miR-4795-5p, hsa-miR-3622a-5p,
hsa-miR-4476, hsa-miR-5000-5p, hsa-miR-3924, hsa-miR-4764-5p, hsa-miR-6832-3p, hsa-miR-1281, hsa-miR-653-3p, hsa-miR-5011-5p, hsa-miR-151a-5p, hsa-miR-4755-5p, hsa-miR-4764-3p, hsa-miR-1285-3p, hsa-miR-501-5p, hsa-miR-122-5p, hsa-miR-520c-3p, hsa-miR-4533, hsa-miR-4480, hsa-miR-1260a, hsa-miR-3180-5p, hsa-miR-8072, hsa-miR-3160-5p, hsa-miR-548s, hsa-miR-30a-3p, hsa-miR-3941, hsa-miR-6769a-3p,
hsa-miR-542-3p, hsa-miR-1915-3p, hsa-miR-6772-3p, hsa-miR-548f-3p, hsa-miR-4675, hsa-miR-574-5p, hsa-miR-6504-5p, hsa-miR-10a-5p, hsa-miR-302d-3p, hsa-miR-519b-3p, hsa-miR-548aq-5p, hsa-miR-302d-5p, hsa-miR-596, hsa-miR-548ar-5p, hsa-miR-510-3p, hsa-miR-6721-5p, hsa-miR-5003-3p, hsa-miR-1295b-3p, hsa-miR-520b-3p, hsa-miR-301a-3p, hsa-miR-30c-2-3p, hsa-miR-3190-5p, hsa-miR-4421, hsa-miR-1972, hsa-miR-7106-5p,
hsa-miR-766-3p, hsa-miR-1228-5p, hsa-miR-3928-3p, hsa-miR-136-5p, hsa-miR-4446-5p, hsa-miR-107, hsa-miR-93-3p, hsa-miR-6509-3p, hsa-miR-520d-3p, hsa-miR-5696, hsa-miR-4425, hsa-miR-892c-3p, hsa-miR-4284, hsa-miR-19a-3p, hsa-miR-520h, hsa-miR-4644, hsa-miR-3975, hsa-miR-4703-3p, hsa-miR-4312, hsa-miR-4433a-3p, hsa-miR-1237-5p, hsa-miR-4492, hsa-miR-3140-5p, hsa-miR-3605-5p, hsa-miR-6888-5p,
hsa-miR-339-5p, hsa-miR-6507-5p, hsa-miR-362-3p, hsa-miR-6794-5p, hsa-miR-4726-3p, hsa-miR-3614-5p, hsa-miR-6743-5p, hsa-miR-26a-2-3p, hsa-miR-106b-5p, hsa-miR-148b-3p, hsa-miR-23a-5p, hsa-miR-4733-5p, hsa-miR-515-3p, hsa-miR-1909-3p, hsa-miR-1273h-5p, hsa-miR-1199-5p, hsa-miR-1228-3p, hsa-miR-4802-3p, hsa-miR-1255a, hsa-miR-5697, hsa-miR-1343-3p, hsa-miR-100-3p, hsa-miR-548ad-5p, hsa-miR-4514, hsa-miR-186-3p,
hsa-miR-199b-5p, hsa-miR-4285, hsa-miR-4775, hsa-miR-6792-3p, hsa-miR-1976, hsa-miR-6788-5p, hsa-miR-6868-3p, hsa-miR-3177-5p, hsa-miR-1914-3p, hsa-miR-7157-5p, hsa-miR-508-5p, hsa-miR-3689b-3p, hsa-miR-6818-3p, hsa-miR-525-5p, hsa-miR-6760-3p, hsa-miR-6842-3p, hsa-miR-5008-5p, hsa-miR-6089, hsa-miR-7110-3p, hsa-miR-4780, hsa-miR-4768-5p, hsa-miR-4260, hsa-miR-548at-3p, hsa-miR-616-5p, hsa-miR-5186,
hsa-miR-8085, hsa-miR-1587, hsa-miR-6738-5p, hsa-miR-6859-5p, hsa-miR-4649-5p, hsa-miR-6735-5p, hsa-miR-1321, hsa-miR-6783-3p, hsa-miR-215-5p, hsa-miR-1908-5p, hsa-miR-4756-5p, hsa-miR-5196-5p, hsa-miR-6860, hsa-miR-4257, hsa-miR-5698, hsa-miR-6751-3p, hsa-miR-1910-5p, hsa-miR-548ab, hsa-miR-4639-5p, hsa-miR-3529-5p, hsa-miR-3978, hsa-miR-6887-5p, hsa-miR-6130, hsa-miR-6500-3p, hsa-miR-206,
hsa-miR-1227-5p, hsa-miR-5692b, hsa-miR-3187-5p, hsa-miR-3157-5p, hsa-miR-1297, hsa-miR-1248, hsa-miR-6516-5p, hsa-miR-4524b-3p, hsa-miR-6133, hsa-miR-4310, hsa-miR-6890-3p, hsa-miR-298, hsa-miR-3916, hsa-miR-6771-5p, hsa-miR-1271-5p, hsa-miR-450b-5p, hsa-miR-4739, hsa-miR-4271, hsa-miR-642a-5p, hsa-miR-4512, hsa-miR-619-5p, hsa-miR-7703, hsa-miR-7-2-3p, hsa-miR-24-1-5p, hsa-miR-6724-5p,
hsa-miR-518a-5p, hsa-miR-3914, hsa-miR-192-5p, hsa-miR-7159-3p, hsa-miR-3191-3p, hsa-miR-6749-3p, hsa-miR-548ap-5p, hsa-miR-4685-5p, hsa-miR-4789-5p, hsa-miR-3662, hsa-miR-29b-1-5p, hsa-miR-6499-3p, hsa-miR-377-3p, hsa-miR-665, hsa-miR-6875-3p, hsa-let-7i-5p

microRNA set: monoatomic ion transport (GO:0006811)
